# Dodeca-2E,4E-dienoic acid isobutylamide

Organism: Homo sapiens
Source: Probes & Drugs

Targets (4):
- OPRM1 (opioid receptor mu 1): biochemical pActivity 5.09
- OPRD1 (opioid receptor delta 1): biochemical pActivity 4.37
- CNR1 (cannabinoid receptor 1): biochemical pActivity 5.58; cellular pActivity 5.71
- CNR2 (cannabinoid receptor 2): biochemical pActivity 6.05; cellular pActivity 7.25
